# familial hypercholesterolemia

Organism: Homo sapiens
Source: Alliance of Genome Resources disease annotations
Evidence codes: IAGP association of genotype and phenotype; IDA direct assay; IEA electronic annotation; IEP expression pattern

A familial hyperlipidemia characterized by very high levels of low-density lipoprotein (LDL) and early cardiovascular disease.

Associated genes (13):
- GK3 (glycerol kinase 3): implicated via orthology, IEA based on Gk (Rno)
- MTTP (microsomal triglyceride transfer protein): implicated, IDA PMID:17215532
- LDLR (low density lipoprotein receptor): implicated, IAGP PMID:16796766; IAGP PMID:1867200; IAGP | implicated via orthology, IEA based on Ldlr (Mmu)
- GK (glycerol kinase): implicated via orthology, IEA based on Gk (Rno)
- APOB (apolipoprotein B): implicated, IAGP PMID:9603795; IAGP PMID:3627182; IAGP
- RBP4 (retinol binding protein 4): marker, IEP PMID:24720534
- ADRB2 (adrenoceptor beta 2): implicated, IAGP PMID:17020471
- MMP9 (matrix metallopeptidase 9): marker, IEP PMID:16280123
- PON2 (paraoxonase 2): implicated, IAGP PMID:16776623
- PCSK9 (proprotein convertase subtilisin/kexin type 9): implicated, IAGP PMID:14727179; IAGP PMID:12730697; IAGP; 1 more
- SERPINE1 (serpin family E member 1): marker, IEP PMID:19004443
- APOE (apolipoprotein E): implicated via orthology, IEA based on Apoe (Rno)
- APOA1 (apolipoprotein A1): implicated, IAGP PMID:9699897

Associated genes: implicated, IAGP (4):
- EPHX2 (epoxide hydrolase 2)
- APOA2 (apolipoprotein A2)
- PPP1R17 (protein phosphatase 1 regulatory subunit 17)
- GHR (growth hormone receptor)

Further genes annotated to more specific terms (1):
LDLRAP1

Identifier: DOID:13810
Synonyms: APOA2-RELATED CONDITION; familial hyperbetalipoproteinaemia; familial hypercholesteremia; familial hypercholesterolemias; FH; FHC
Parent terms: is a Hypercholesterolemia; is a Hyperlipoproteinemia Type II
Child terms with annotated genes: autosomal recessive hypercholesterolemia (1)
